Organism: Homo sapiens
Source: Orphanet rare diseases and associated genes

Associated genes (1):
- FTCD (formimidoyltransferase cyclodeaminase): disease-causing germline mutation(s), PMID:12815595

Disease: Formiminoglutamic aciduria
A rare disorder of folate metabolism and transport characterized, biochemically, by elevated formiminoglutamate in urine and plasma due to glutamate formiminotransferase deficiency, associated with a highly variable clinical phenotype, ranging from developmental delay, intellectual disability and anemia to normal development without anemia. Increased hydantoin-5-propionic acid and/or folate in plasma may also be associated.
Identifier: ORPHA:51208
Parent terms: is a Disorder of folate metabolism and transport; is a Constitutional megaloblastic anemia due to folate metabolism disorder
